Organism: Mus musculus
Source: miEAA, miRPathDB GO Biological process mature

microRNAs (3):
mmu-miR-1a-3p, mmu-miR-206-3p, mmu-miR-222-3p

microRNA set: regulation of signal transduction by p53 class mediator
